Organism: Macaca mulatta
Source: Gene Ontology annotations
Aspect: biological process
Evidence codes: IBA biological aspect of ancestor; IEA electronic annotation

Genes annotated directly (5):
- ELL (elongation factor for RNA polymerase II): involved in, IEA
- SNAPC1 (small nuclear RNA activating complex polypeptide 1): involved in, IBA
- SNAPC3 (small nuclear RNA activating complex polypeptide 3): involved in, IBA
- SNAPC5 (small nuclear RNA activating complex polypeptide 5): involved in, IEA
- ZC3H8 (zinc finger CCCH-type containing 8): involved in, IEA

Genes annotated directly: involved in, IBA; IEA (4):
- ICE1 (interactor of little elongation complex ELL subunit 1)
- ICE2 (interactor of little elongation complex ELL subunit 2)
- SNAPC4 (small nuclear RNA activating complex polypeptide 4)
- POLR3B (RNA polymerase III subunit B)

GO term: snRNA transcription by RNA polymerase III
The synthesis of small nuclear RNA (snRNA) from a DNA template by RNA Polymerase III (Pol III), originating at a Pol III promoter.
Identifier: GO:0042796
Synonyms: snRNA transcription from Pol III promoter; snRNA transcription from RNA polymerase III promoter
Parent terms: is a transcription by RNA polymerase III; is a snRNA transcription
